Bile acid synthesis defect congenital 1
Homo sapiens, Enrichr library Rare Diseases AutoRIF ARCHS4 Predictions

Set type: genes associated with a disease
Resource: https://amp.pharm.mssm.edu/geneshot/

Genes (200):
A1CF ABCC6 ABCG5 ACAA2 ACOT9 ACOX1 ACOX2 ACSM2A ACSM2B ACSM5 ACY1 ADH4 ADH6 AFP AGT AGXT AK4 AL109923.1 ALB AMBP ANG ANXA2 ANXA3 APOA1 APOA2
APOB APOC1 APOC3 APOC4-APOC2 APOH APOM ARFGEF2 ARSL ASGR1 ASGR2 ASL ATL3 B4GALT1 BCAR3 BCL10 BHMT2 C2 C4A C5 C8A C8B CAPZA1 CAST CD109 CD2AP
CD9 CDCP1 CDH1 CFB CFI CHP1 CLDN1 CLDN4 COLGALT1 CPB2 CPN1 CSNK1A1 CTTN CYP27A1 DENND2C DHRS3 DNAJC22 DNAJC3 DSG2 DSP EHHADH EIF2S3 EML4 ENTPD5 EPS8L2
ERRFI1 EZR F10 F11 F11R F2 F7 FAM110C FAM114A1 FGA FGB FGG FGL1 FHIP1A FLNB FMO5 FNDC3B FTCD G6PC1 GCKR GJB1 GLUD1 GNG12 HAL HGD
HMGCS2 HNF4A HNMT HP HPN HPR HPX HSD17B4 HYAL1 ITGA2 ITIH1 ITIH2 ITIH3 KIAA1217 KIAA1671 KIF16B KLF5 LAMP2 LARP4B MAL2 MAT1A MBL2 MET MLXIPL MST1
MST1P2 MTTP MYO1E MYO5B MYOF NCEH1 NECTIN4 NIPAL1 NR1H4 OAT OCLN OR7E7P PAH PATJ PDZK1 PERP PGM3 PLA2G12B PLD1 PLG PLGLB2 PPP1CB PROC PRODH2 PTGR1
RBP4 RNASE4 RNF128 RP11-407N17.3 RP11-903H12.5 S100A10 S100A14 S100A16 SAA4 SACK1B SAR1A SAT1 SDC4 SEC24A SEC31A SELENOP SEMA4G SERPINA1 SERPINA10 SERPIND1 SERPINF2 SGMS2 SH3RF2 SLC13A5 SLC22A1
SLC2A2 SLC31A1 SLC35F5 SLC38A2 SLC39A14 SLC41A2 SMLR1 SPTLC3 SYNJ2 TF TFPI TM4SF1 TMBIM1 TMED2 TMED5 TMOD3 TOR1AIP2 UBE4A UGCG UGDH UGT1A3 UGT2B10 UGT2B7 UNC93A VTN
